Gene class: Hemostasis
Species: Homo sapiens
Database: Human Protein Atlas

Genes (47):
KNG1, SERPINC1, FGA, PLAU, PROS1, F13A1, GP1BB, P2RY12, F2RL3, CPB2, TFPI2, GP9, FGB, SERPINA1, F11, F12, F8, GP5, F7, F2, GP6, P2RY1, ADAMTS13, PROCR, F3,
F9, F2RL2, F2R, GP1BA, HRG, ENPP4, THBD, TFPI, ANXA5, FGG, ANXA8, F13B, PROZ, KLKB1, VWF, PLG, SERPING1, PROC, F10, SERPINA10, SERPIND1, F5
